negative regulation of protein modification process
Mus musculus, Gene Ontology annotations

Any process that stops, prevents, or reduces the frequency, rate or extent of the covalent alteration of one or more amino acid residues within a protein.

Identifier: GO:0031400
Synonyms: down regulation of protein modification; down-regulation of protein modification; downregulation of protein modification
Parent terms: is a regulation of protein modification process; is a negative regulation of protein metabolic process
Regulates: negatively regulates protein modification process
Child terms with annotated genes: negative regulation of protein phosphorylation (223); negative regulation of protein glutathionylation (1); negative regulation of peptidyl-lysine crotonylation (1); negative regulation of post-translational protein modification (94); negative regulation of protein acetylation (6); negative regulation of peptidyl-cysteine S-nitrosylation (3); negative regulation of protein lipidation (1); negative regulation of tubulin deacetylation (5)
Aspect: biological process
Further genes annotated only to more specific terms: 321
Evidence codes: ISO sequence orthology

Genes annotated directly: involved in, ISO (4):
- Anp32a (acidic nuclear phosphoprotein 32 family member A)
- Hdac8 (histone deacetylase 8)
- Irf1 (interferon regulatory factor 1)
- Suz12 (SUZ12 polycomb repressive complex 2 subunit)
